Organism: Mus musculus
Source: Gene Ontology annotations
Aspect: molecular function
Evidence codes: IBA biological aspect of ancestor; IDA direct assay; IEA electronic annotation; IMP mutant phenotype; ISA sequence alignment; ISO sequence orthology; ISS sequence or structural similarity; NAS non-traceable author statement

Genes annotated directly (22):
- Dna2: enables, ISO
- Blm: enables, ISS; ISO
- Hfm1: enables, IBA
- Rtel1: enables, IDA (part of mitotic telomere maintenance via semi-conservative replication) PMID:24115439; IEA; ISS; IBA; 1 more
- Mcm7 (minichromosome maintenance complex component 7): contributes to, IMP PMID:12207017; IDA PMID:15917436; ISS; IEA; 1 more | enables, IEA
- Dhx30: enables, IBA
- Ercc2 (excision repair cross-complementing rodent repair deficiency, complementation group 2): enables, IEA; IBA
- Mcm2 (minichromosome maintenance complex component 2): contributes to, IMP PMID:11568184 | enables, IEA
- Supv3l1 (suppressor of var1, 3-like 1 (S. cerevisiae)): enables, ISS; IEA; ISO
- Rad50 (RAD50 double strand break repair protein): contributes to, ISO
- Recql5 (RecQ protein-like 5): enables, ISS; IEA; ISO
- Polq (polymerase (DNA directed), theta): enables, IDA PMID:29058711; IEA; ISO
- Brip1: enables, IEA; IBA
- Dhx36: enables, IMP PMID:25611385; ISS; IBA; IEA; 1 more
- Helb: enables, IDA PMID:11557815
- Ddx3x: enables, ISS; ISO
- Wrn: enables, ISO; IEA
- Mcm6 (minichromosome maintenance complex component 6): contributes to, IMP PMID:10567526; IDA PMID:12207017; IDA PMID:15917436; ISS; 2 more | enables, IEA
- Twnk: enables, IDA PMID:11431692; IEA; IBA; ISA PMID:11431692
- Mcm4 (minichromosome maintenance complex component 4): contributes to, IMP PMID:10567526; IMP PMID:12207017; IDA PMID:15917436; ISS; 2 more | enables, IEA
- Mre11a (MRE11A homolog A, double strand break repair nuclease): contributes to, IEA; ISO
- Dhx9: enables, ISS; ISO

Genes annotated directly: enables, IEA (9):
- Ercc3 (excision repair cross-complementing rodent repair deficiency, complementation group 3)
- Mcm3 (minichromosome maintenance complex component 3)
- Xrcc5 (X-ray repair complementing 5)
- Chd8
- Ercc6l (excision repair cross-complementing rodent repair deficiency complementation group 6 like)
- Pif1
- Chd1l
- Nav2 (neuron navigator 2)
- Mcm5 (minichromosome maintenance complex component 5)

Genes annotated directly: enables, IEA; ISO (4):
Mcm9 Fbh1 Recql Xrcc6

Genes annotated directly: enables, IEA; IBA; ISO (4):
Ddx11, G3bp1, Ruvbl1, Ruvbl2

Shown not to apply (2):
- Dna2 : enables, ISS
- Zranb3 (zinc finger, RAN-binding domain containing 3): enables, ISS

Complexes and other annotated entities (3):
- MBD3/NuRD nucleosome remodeling and deacetylase complex: enables, NAS PMID:9790534
- MCM complex: enables, NAS PMID:30069701
- Ku70:Ku80 complex: enables, NAS PMID:9362500

Further genes annotated to more specific terms (20):
Zgrf1 Ighmbp2 Setx Wrnip1 Anxa1 Fancm Upf1 Recql4 Smarcal1 Helq Ascc3 Chtf8 Mcm8 Rad51 Rfc2 Dscc1 Rfc3 Rfc4 Chtf18 Rfc5

GO term: DNA helicase activity
Unwinding of a DNA helix, driven by ATP hydrolysis.
Identifier: GO:0003678
Synonyms: ATP-dependent DNA helicase activity
Parent terms: is a helicase activity; is a ATP-dependent activity, acting on DNA
Child terms with annotated genes: four-way junction helicase activity (7); single-stranded DNA helicase activity (23); double-stranded DNA helicase activity (4); 3'-5' DNA helicase activity (21); 5'-3' DNA helicase activity (11); forked DNA-dependent helicase activity (2)
